tyrosinase activity
Bos taurus, Gene Ontology annotations

Catalysis of the reaction: L-tyrosine + O2 = L-DOPAquinone + H2O. This reaction can use both monophenols (such as tyrosine) and catechols (o-diphenols) as substrates.

Identifier: GO:0004503
Synonyms: L-tyrosine monooxygenase activity; monophenol monooxygenase activity; monophenol oxygenase
Parent terms: is a oxidoreductase activity, acting on paired donors, with incorporation or reduction of molecular oxygen, another compound as one donor, and incorporation of one atom of oxygen
Aspect: molecular function
Evidence codes: IBA biological aspect of ancestor; IEA electronic annotation; ISS sequence or structural similarity

Genes annotated directly (2):
- TYR (tyrosinase): enables, IEA; IBA; ISS
- TYRP1 (tyrosinase related protein 1): enables, IBA; IEA; ISS
